FOXK1
Homo sapiens, Harmonizome dataset JASPAR Predicted Human Transcription Factor Targets 2025

forkhead box K1.  (NCBI Entrez Gene Database, 221937)

Link: https://ncbi.nlm.nih.gov/gene/221937
Set type: transcription factor
Association: target gene-transcription factor associations predicted using known transcription factor binding site motifs
Measurement: association by computational motif search

Genes (2500):
H4C15, H3C7, TCEAL6, SPATA17, CLEC1B, H2BC4, TMEM225B, PTP4A1, ZIM3, ADH7, BUB1B-PAK6, ZBTB10, NPVF, OR5M1, PMEL, PCDHA2, CP, OR5D14, NMUR2, PAX5, DSPP, KRTAP2-2, NMI, TLR1, GSTO1,
CSF2RA, VPS53, VAPB, ACVR1B, KIAA0408, DUT, CENPVL1, CDC73, IFNA16, CSNK2A2IP, BPNT1, BCHE, ASB4, MSTN, RGS1, PCDHGA5, TRIM64, CDH19, ST6GALNAC3, OR8H3, STEAP2, MS4A12, USP30, CASD1, MAGED1,
IFNA10, UFL1, RGS21, TRIM51G, GPATCH2, CRYAB, NAGK, TTC21B, ACSL5, HVCN1, ATXN1L, SULT1C4, SCN3A, GALP, NCKAP5, HEPACAM2, F9, SUPT20HL2, TOR1AIP1, IFNA7, CRIPTO3, SERPINE3, KRTAP11-1, IFNA21, SH3BGRL2,
MAN2A2, PABIR3, VTA1, MAGOHB, OR4F29, OR4F21, OR4F16, POU5F1B, CCR5AS, PNISR, TSHB, OR4B1, BMPER, ZNF217, PNKD, CTNNB1, ASAH2, KRTAP2-3, EYS, BTN3A3, MRAS, TJAP1, EPHB1, NOX3, SSR3,
ATP13A5, LINC02762, MAGEA9, OR5V1, TANK, ZNF674, KCTD18, TVP23C-CDRT4, STARD5, ARMCX5-GPRASP2, OR4A15, DEFA4, PLRG1, SDR42E2, ANKRD55, BRPF3, SLC19A1, METAP2, PDE4D, VSNL1, CD2, CFH, DBF4, RAPGEF4, CNGB3,
SH3RF2, GRXCR2, CUL1, SPNS1, MMP12, BET1, CEP15, TAS2R19, POLR1B, A1CF, SMIM9, EIPR1, TRMT9B, DEFB132, PLPP6, LMO3, LPAR4, CYP7A1, OR2F2, OR8K5, ASDURF, ZC2HC1B, PIK3CA, CSN1S1, TUBB6,
RBAK-RBAKDN, PDE8B, MYCT1, LUM, TLR6, OR4F17, IFNA17, FGG, ATP5PB, SH3BGRL, KANK1, IFI16, CPNE1, KRTAP5-7, CCDC190, FOLR3, NUDT13, ATAD2, MBL2, OR10A7, DECR1, OR2L13, CHTOP, PCDHB9, TMEM207,
FETUB, KLF17, HEATR1, SELE, GPRC6A, TBP, NIPSNAP3A, PEX5, FDCSP, ICOS, KLHL4, DUSP11, OR4P4, CLEC2A, ZNF532, KCNRG, KRTAP9-6, OR2A7, STK24, SLC71A1, JARID2, CYP4A22, TAFA2, SERPINA9, RGS18,
PRRT1, TMEM41B, GNPDA1, CT83, HEATR9, S100A9, MYPN, EEF1B2, NDUFS1, SMARCA2, ZNF3, TTC23L, GPR65, ABHD12B, CUBN, UGT3A1, GIMAP6, ANGPTL1, H2AC11, ABI3BP, FABP9, MYRIP, BAAT, FBN2, ANTXR2,
OR2M3, OPN3, RIPOR2, AMY2B, PYDC5, GATB, SLC16A4, SLCO1C1, OR4N4, OR4N4C, KRTAP9-8, PSKH2, SLC25A46, MRPL37, SPDYA, TSPAN7, SPON1, GFRAL, TENT2, TLCD5, TIFA, PCDHA10, STRIT1, FGB, GDI2,
GNAT3, RORA, MYH8, NHLH2, TPD52L3, BLOC1S4, S100PBP, SEPTIN7, TMEM260, KDM2B, CPAMD8, NDNF, SLITRK5, DORIP1, TRIM23, VEPH1, LY6S-AS1, ST18, OR5B3, REPIN1, ZNG1E, OPN1MW3, ANGPTL7, NUTM2G, FASTKD3,
KLRC4, CALM1, KRTAP9-4, ZNF705A, LACC1, CTR9, CHAC2, TAS2R40, ATAT1, TRIP4, PCLAF, TOX4, FAM162A, SYNPO2, GUCY2F, RBMXL2, SLITRK6, TMPRSS11A, KRTAP19-1, SEL1L, OR2G6, DNPEP, OR5T3, OR8H2, RNASE7,
HLA-B, NUDT19, STK31, POLG2, STAT1, HMGCS2, CCDC82, JRKL, GAPT, MUC15, SERPINB10, GLYAT, ZMYND11, PARP9, GRM3, OR5H2, XIAP, KDM5D, DMRTA1, HOXB8, AASDHPPT, DNAH8, OR5AK2, TDRD3, HRNR,
JPT1, REXO2, KCMF1, TAX1BP1, ARHGEF6, TMT1A, CKMT1A, CKMT1B, PPP1R16B, EPCIP, SLC13A1, GJB3, ZNF577, OR2T7, CTSV, OR2A5, HLA-DOA, SNX12, BRDT, DEFB125, CYP2E1, NCBP1, WTAP, TSTD2, EED,
LOC105378220, PTGER2, RNASE3, COMMD3-BMI1, ABCB11, FMO4, SLCO1B1, MBTPS2, EID1, HADH, SERPINI2, CYLC1, KCNJ1, TRIM59, OR11H7, NMBR, FMC1-LUC7L2, EVI2A, GNAO1, MAB21L1, SOS1, NDUFA5, EXOSC9, TRUB1, PTRH2,
FBXL15, CCL23, PCDHA8, SUMO4, SEMG2, P2RY14, OR4K14, S1PR1, SUGCT, KRTAP5-11, SPEF1, SLC25A40, WWTR1, PNLIPRP3, CR2, OR5AR1, FXR1, PTPRC, GLOD5, CBLN2, HDAC8, CD3E, OR2T33, OVCH2, ANXA10,
SNURF, SPICP3, ITM2C, FKBP7, FCRL1, C1QTNF7, FAM204A, IFIT1B, DMTF1, LTV1, GCC2, IFNA4, OR5K4, SPANXA2, ZBED6, ZC3H11A, GOLGA1, KRTAP13-1, RTP1, FGF12, HEXB, IRGM, PPP4R4, ARHGEF10, SPRY3,
CLDN18, RASL12, CXCL5, GULP1, GC, GLYATL3, IL3RA, INTS2, ZSWIM4, EXOSC2, KLK14, ZNF397, NXPE1, TET2, INMT, ARID5B, CLEC4G, SWT1, MPG, H3-5, CDK1, NCAPG, FAM174B, TPO, ANKRD12,
TMEM258, FEN1, EHBP1, KRT1, KRTAP19-4, CPA2, UBL7, SELENOV, ABCA6, PHC3, THEM5, CLVS1, CALCR, ICE1, RPL27, PHF8, INSIG1, UGT2B7, CFLAR, SUCO, CATSPERB, IFNG, NDRG1, HECTD2, KLHL41,
LSAMP, CXXC4, OR4K13, OR4D11, SPX, KLRK1, SLC17A4, ADAMTS13, AGFG1, SLC38A3, PTPMT1, ZNF233, ZNF451, COLEC12, VN1R1, ZPBP, THBS1, SULF2, RPP30, PRSS58, FAM47E-STBD1, LRRK2, DDR1, CEP63, KRTAP9-2,
BICC1, MIS18BP1, UQCRHL, ERLN, ANKRD44, PRIMPOL, BAZ2A, KIFBP, TMEM272, DDX5, LGMN, OR2W1, OCLN, PRKG2, TFAP4, CDC14A, IL17F, TGFB2, VIM, EFCAB13, FRMD6, MMP8, GLMN, CCDC43, POLR3G,
MMP26, TTF2, MRGPRX2, RGL4, SLC22A1, WASF2, DNAJB11, DTHD1, DNAAF1, PCNA, HMGCR, DHRS7, GPNMB, FYB2, TGDS, MBTPS1, USP18, CAPZA2, OR10J5, EVI5, EPG5, STOML3, NT5C1B-RDH14, GALNT5, HSFX3,
OR8J1, SMIM8, CA3, SGK3, KIF5A, KRTAP5-2, PITRM1, TMPRSS11D, RADX, PCDHGA10, ZFX, WASH8P, GPR45, CDKN1B, KCNJ8, KIT, BHMT2, STYK1, OR1L6, OR5W2, ZNF670, RSRC1, LRRC4C, TMEM94, PPP3CA,
ABCA10, MAGEA8, TINAG, FAM25G, RHBDD1, FABP4, TIGAR, OR12D1, CCT2, POLR3E, ALPK1, GLYATL1, GBA3, NPNT, SAMD3, KCTD3, TMEM200A, TAAR6, OR56A5, IGSF23, AGXT, GLRX5, NPIPB7, NCAM1, MCUB,
OR5T2, TOR3A, SCLT1, OR6C3, COL17A1, TNIP3, LYPLAL1, OR1R1, GNE, DTNA, PPIAP39, PLCD4, MARCKS, ERGIC2, EXOC1, IKZF3, SP140, CYYR1, SPMIP2, LRP12, EHHADH, ITGBL1, KRT20, ADA2, CFAP300,
MIER3, JAM3, UTP4, PDE6C, MCMDC2, TM4SF1, GSTCD, THYN1, ACAD8, MMAA, SETD9, LAMB4, MAP4K2, GTF2I, SLC9C1, KRABD4, CEP55, UBE2B, CDKL3, EIF3C, GSTA2, TSPAN6, NOX4, TTC36, MRPL30,
HLA-DQB2, SRD5A3, PSMB6, FSHB, CLEC4E, RAD52, IL26, OR13C4, ASB14, ZNF852, KRTAP10-7, OR2T6, DUS4L, FAM114A1, OR4C6, MAP1B, ALG10B, FGA, KRTAP9-7, ZNF488, TRIQK, RAI14, SUFU, FAM156A, PKHD1,
KBTBD3, AGO3, TAS2R8, ENAM, TMPRSS11F, NIPAL3, OR6P1, HIGD1B, WAS, ABCA9, FCRL4, AGR2, SLAMF7, LHX9, RND3, MBD3L5, AGTR2, MAGEH1, EIF3B, SNX8, ABCB1, ACOD1, MMP7, YPEL1, OR2M2,
IMMP2L, CD83, TMC3, RAD23B, FHIP2B, FBXL22, DCLRE1B, SPDYE18, KANSL1, GARIN6, PDHA2, SNCAIP, TMEM52B, MYT1L, C1QTNF9B, ZNF484, PRPS1L1, LYPD5, FIS1, MAT2B, SLC9B2, HEATR6, ZNF283, PCDHGB7, HTR3E,
OR2L3, ABLIM3, PDE7B, MGST1, KRTAP20-2, MRPL10, LRRC46, TMPO, ZNF483, DGKB, TLR7, MACIR, SEMA3C, DDX59-AS1, TOP2A, LARP7, OR5K2, PBLD, OPRM1, RBM12B, SPRR2E, KRTAP3-3, TPD52L1, FAM114A2, HINFP,
MFAP3, RAB9B, SLC16A9, H3-3A, CD69, ASB17, LIPI, CMTM3, EPC1, WBP2NL, CILK1, OR5A2, RFESD, KCNMB3, TFAP2D, RAB27B, PPIAL4E, TCP11X2, KIF6, BRS3, OR51M1, MROH9, OR6C75, HADHB, KLRF1,
AIFM2, TMEM165, PTHLH, KLRC4-KLRK1, RTP5, PCDHA6, GPHN, PSMD1, LXN, MPZ, TAFA1, SELPLG, MAN1C1, PRNP, COBLL1, UBAP1L, PSMA7, CCDC149, LIX1, PCDHGB2, CD300LD, BRIP1, DCTN6, OR8U1, LSM6,
ZNF550, PRR23D2, PPDPFL, GFI1B, ZNF391, MICAL1, EXTL3, IL24, WBP2, TRIM26, PREX2, GSTM5, TM9SF4, SLFN12, LTBP1, MAZ, OR4L1, H2AL3, MXRA8, PLN, GUCY2C, COL28A1, OMD, OR14C36, EBLN1,
HSF2, NPRL3, OR6K3, RNASE2, BROX, KIR2DS2, ZNF610, HLF, STMN2, CCL13, LRRN3, KCNK2, CD84, GID4, NUDCD1, ATPAF2, ARL6IP5, RPS15A, TRAPPC3L, SULF1, ECM2, DRC2, OR4N2, MRPL47, NDUFB5,
CFAP47, SRP14, NSRP1, UBE2Z, PLEKHG1, SLF1, C2CD4A, TCP11L1, ADD3, OR1D2, ATP6V1G1, CPE, SPATA46, SCN2A, SMIM30, INF2, GJA9, REG4, OR2AK2, ATP6V0B, AMY1C, ANKUB1, STAU2, UTRN, OR7G1,
IGFL4, ABHD5, PCSK2, DYNC1I2, PPIB, TSLP, B3GLCT, ADRM1, ZNF883, IGSF1, DSCAM, ETV1, KCNE2, OAT, IDS, FPGT-TNNI3K, GDAP2, WDR3, FILIP1, OR4A47, TYW5, FAM237B, SMIM19, DNAH6, PRICKLE1,
PMPCB, RDM1, FAM177B, MEF2C, MIGA1, NMRAL1, IFT54, NARS2, PIKFYVE, CCR3, RHOJ, ACACB, CPB2, SPAG8, OR2L5, MED20, LANCL3, DNALI1, DIPK1A, BMP2, METTL17, ASNS, CREBZF, KCNK10, KRTAP4-6,
TOGARAM2, HSD17B13, IL2RA, LIFR, GCG, TLL1, RAB26, ZFP42, DNAAF3, DEUP1, HYLS1, TRIM77, DNTT, FGFBP2, PRORP, CSAG2, FKBP1C, ATP7A, PGK1, VSIG4, OR52K1, HEATR5B, CUL4A, SNAI2, IFTAP,
SPDL1, OOSP1, CDC42SE2, EIF2D, PAK4, CEACAM6, CAPNS1, TCIM, ZNF19, RRH, CYP3A7-CYP3A51P, SCN1A, CAPN7, MSMO1, GUCA1ANB-GUCA1A, PDSS2, MAP9, AKR1C1, LDLR, TGM1, ARHGAP15, MRNIP, ERCC4, RHPN1, SPAG6,
TAS2R20, FAM234B, ST3GAL3, IL9R, P2RX3, SIAH3, TRPM3, KLF6, DCSTAMP, OR4K1, MMS22L, KCNJ13, IFNW1, MASTL, LAIR2, CRB1, OR13F1, TNKS2, IRF1, COLEC11, SNRPB, FBXO45, ACKR1, TRIM24, ZNF737,
GBP6, MAP3K19, XCL1, CD53, PSMA5, ZNF212, SPANXB1, TBC1D3I, TRIM6-TRIM34, ELAC1, GPR63, TBC1D22A, ZNF793, OR11G2, KLHL8, CEACAM21, BMX, HINT3, USP20, POPDC2, CA9, ASB9, KRT33B, SF3B4, TCN1,
SAP30, AKNA, VAMP4, PDIK1L, NGLY1, TMEM128, POSTN, H2AC20, SOCS2, TSPAN19, LRRIQ1, TM2D3, CERCAM, CCDC125, TAAR1, TSACC, GCA, COMMD10, DPEP2, SCGB1A1, MAPK8, PPY, THBS2, KLHL9, RNF19A,
TCEAL1, POP7, HLA-DOB, CDRT15L2, OR51I1, DLX4, CD99, SCGB1C2, GLB1L3, TMEM98, TCEANC2, LHFPL5, ZNF518A, RICTOR, BIK, REEP3, ABCA8, MAML3, ARRDC2, GHRL, SUZ12, YIPF4, MC3R, WFDC11, TCHHL1,
PRKAR2B, UNC119B, DDX3X, AP1AR, KIF14, IMPG1, MSR1, DEFB115, TRIM44, OR5B12, MTF2, TERB2, KCNN4, CLRN1, OR5M11, TMEM14B, RHBDL2, RSAD2, AARS2, SERTAD4, IDO2, DEF8, CDKAL1, LRRTM4, BPIFB4,
MED23, ENPP3, TOPBP1, PERP, OR1L8, GPM6A, PCDHA5, TKFC, NUP133, DRC8, DLC1, ADRA1A, OR8A1, ADARB1, B4GALT3, NT5M, CXCL8, ACMSD, PLAC8, FBXL4, OR51L1, PECAM1, ADAM28, ANXA1, SPACA1,
ZSCAN5A, GKN2, HOXC12, ARL14EP, KLRC2, FLAD1, SLCO1B3-SLCO1B7, GLRX2, DDX39B, OPALIN, STAB2, PLXDC2, FDFT1, BPIFB1, CITED2, KRTAP9-9, KRTAP9-3, XPO7, ZDHHC2, SULT1E1, CMSS1, RXFP1, BSCL2, PLIN2, PPP1R42,
MOB4, GLT1D1, CARD6, TRNP1, SVIP, OR12D2, ZMAT4, AKAP6, KIAA0232, PPP2R5B, CNOT2, SPATA16, WWOX, MS4A2, APELA, SPANXN4, SLC30A10, FTSJ1, ENTHD1, OR2D3, BASP1, NUPR1, TIGD2, MPV17, FAM13A,
HERC2, STEAP1, FYCO1, SPRR1B, ZNF710, APOL5, CRCT1, COPRS, PAICS, SEMA3A, ASF1A, SIN3B, SMIM31, S100A13, RPS27L, PHAX, HSPA4L, NOX1, APPBP2, MAPRE2, LCA5, ZAR1, STEEP1, ZFHX4, SLCO1A2,
TCEANC, TMPRSS15, MRO, STX7, STX19, SLC2A12, KRTAP10-11, NOTCH2, AMPD2, TIMM9, KIAA0586, USP45, CWC27, FIRRM, RIMKLB, MYCBP2, EHF, ITLN1, RTN4IP1, PCDHB7, BTC, C3, CDV3, H2AC4, CALCRL,
TMEM107, PNLDC1, DEGS1, CD36, OR5M3, UBN1, YIPF6, SLC16A11, DHX40, UBQLN2, TRIM39, UBE3C, PLA2G2A, RPE65, MTFMT, ATAD1, DHTKD1, NDUFV1, TXLNB, ARL6, C1S, VANGL1, TAS2R16, MRPL49, CFC1B,
FAU, SIAH1, OR10J1, OBI1, DNAJC16, RFX3, EPN2, ZBTB40, CASP9, TRPS1, CDX4, KRTAP1-5, NIPAL2, SNX13, HLA-DQA1, HIPK1, OR4C5, NUMB, SMARCAD1, ARHGAP12, H2BC15, ARHGAP28, BCAS1, CD47, PNPLA7,
RAB14, TMEM62, FGF10, OVOL2, NLGN4X, TNPO1, KISS1, CCDC50, STPG2, KCND3, DUT-AS1, RAPGEFL1, MPP4, DNASE2B, OCRL, HLA-DRB5, SRPX2, FOXG1, GNRH2, FNDC3B, CENPN, H4C7, OR5D18, FBXW10, OSGEP,
OR10G7, ENO4, PACRG, DDX49, PDE1A, LEKR1, PLIN1, SCYGR8, MYLK4, ARHGEF26, FAM186A, TYRO3, CYP4Z1, FAM3B, RB1CC1, GPHB5, OTOL1, PLXNA4, RCOR3, ATP13A1, OR10X1, PATL2, PFKM, POLR3F, B2M,
NUSAP1, IZUMO1, TMEM209, PHC1, CCDC198, VRK1, ANO5, KRTAP20-3, CARD8, AGPAT5, MYL1, FMN1, CABCOCO1, SLC39A6, CCPG1, PIERCE2, SLC11A1, OR3A2, OGFOD2, CBL, MAGED2, RNF43, UGT2B28, TUBGCP5, SLC61A1,
TMEM50A, ANKRD37, TMPRSS13, ZNF567, ANKRD45, ZNF614, MT1HL1, RSRP1, KAT14, CCNP, TYMS, AGAP9, OR8H1, NUTM2B, NUTM2A, ACADM, MECR, NMS, OR13C8, APEX1, MAPKAP1, MS4A3, OR8J3, ANKRD49, CASP2,
GZMA, MRE11, FGF13, APOA2, OVGP1, RMND5B, SF3B1, TMLHE, NUTM2F, LRCH1, MGAT4C, CALU, RPAIN, HELB, OR2T12, HOMEZ, IL17D, GPA33, C1D, OR10A5, CSTPP1, TRIM16, SMR3B, SCN8A, THEMIS,
FCRL5, TYRP1, CSRP3, NTS, NECTIN3, TMX4, HSFY2, ATP8A1, NBPF19, NAB1, PCDHA9, USP7, DEPP1, MDFIC2, TRIM55, RDH16, LCE1D, BZW1, KLRD1, NPIPB8, LRRC28, WDR75, OR4E2, FCGR1A, LCE1C,
PLEKHG7, TMEM236, DNAJC25, EIF1AY, DNAJC25-GNG10, AKR1C4, ITGA1, SMARCC1, PLEKHN1, ATRX, PELO, SESN2, ST8SIA1, NEMF, CPSF6, TSC22D2, PDCD6IP, NOX5, OR5H6, CALHM4, SMIM10, AARD, CRYGS, B3GALT2, ARHGAP11A,
OR10AG1, AGPAT4, SGPP2, FIG4, DPH5, EXT1, TCTN2, PIK3C2G, CC2D2B, IFNA1, OR5H1, SP140L, RNF128, MEF2A, CCDC127, CEBPZOS, PLPPR5, SLC17A8, MRLN, NAE1, SYTL5, GALNT3, TRIB3, TTLL3, DIRAS3,
CRISP3, CTAGE8, CTAGE15, CAV1, APOL3, ZNF564, ODAM, ACKR4, BARD1, KLHL20, CHPT1, TNK1, EQTN, RTCA, GAPDHS, RHCE, RBM47, OR1J4, HGS, PPP1R9A, CCNI2, EIF2S3B, SEC23A, EIF4EBP3, NRM,
EXOC6, CD4, PHRF1, HCAR3, CLCN3, PAX9, ZNF331, PKIA, NSUN3, GHR, GXYLT1, OR2H2, ZBTB38, ZGRF1, ZBTB20, EYA1, ANKRD18A, LGSN, CCDC81, SLC71A2, CRNKL1, ALKBH8, DCAF8, PCDHGB6, FAM81B,
RAB12, FAM170B, CNTN5, SLC1A7, PHF13, A4GNT, IFT88, MAGED4, RXFP2, SRFBP1, OTOP3, DDX53, MECP2, CHUK, TAGLN3, KRT10, ZNF613, NOS1AP, PARK7, SPRR2D, SERPINB11, PIK3R4, SPINT4, GPR137B, PHOX2B,
NRP2, OR5B2, P2RY13, CIRBP, CD19, PARD3, GRINA, ERICH3, PAGE2B, OR10G8, NT5E, METTL22, ZNF551, PABPC5, COASY, MLANA, LLPH, CXCR1, COL22A1, ABCD3, MED12L, CHGA, SETDB1, PALM, STARD6,
UGT2A1, OR5D3, TRAM1L1, TSHZ2, WASHC4, RAB29, PCDHB10, AOAH, GSTA1, TTBK1, CSNK2B, NXPE4, CHRNA1, SATL1, ARHGAP29, ADAM20, HMGN3, ZNF711, VPS41, ZSWIM8, APOBEC1, SCGB1D2, ZNF546, CLASP1, ZZZ3,
POLD1, PPP1R15A, HOXA6, CTSS, SNRNP48, RNF150, ZIC1, TREML2, GPR82, ZNF644, LRGUK, SPRYD3, POTEB, NPIPB11, PHF20L1, ARHGAP11A-SCG5, WASHC3, MRGPRX1, VAMP8, CFAP20, GGCX, ECT2L, YPEL5, CDY1, CDY2A,
ITFG1, LACTB2, CRADD, FCRLB, NREP, HTN3, PSMB1, WDR74, CASC3, TTC5, CCNT2, FKBP3, LRRC49, TCEAL4, CDH11, PRKD1, CHMP2B, TRIM22, ASCL3, ALDH8A1, LCOR, MRPS30, MARVELD2, YIF1B, ZNF24,
CDC37L1, PELI3, SYCP2L, CHURC1-FNTB, MYH4, TAAR2, HOXD11, ABCB4, SGMS2, NXPE2, ZMYND8, CIBAR1, RASGRP1, MCF2, CLDN10, OR6C74, SNX10, SMIM10L2B, KLF11, IPMK, LOXL2, SUMF1, RASSF3, RBM7, MED25,
AWAT2, SQOR, AGAP6, CHRNA6, PAGE2, TGM3, TTPAL, RALGAPA1, MYC, JCAD, ABCE1, CDK8, SLC1A4, MYH15, NUP107, STK35, TNFSF15, SLC5A2, TMEM141, MPEG1, OR7A5, C1QBP, CDH18, ERICH2, PPRC1,
IFNA6, COPG1, OR7C1, PDS5B, AK9, EIF3F, NR2F1, MBD3L2, ATP11A, CCNB1IP1, CLNS1A, PCDHB14, FAM124A, NSF, SSX2B, XRCC4, LARP1B, CEP295NL, MSRB2, PLPPR3, ADAM18, RBPJL, FCRL6, BPY2B, DYNC2LI1,
BPY2, N4BP2, SRY, MTMR2, TRIML1, ANTXR1, LDLRAD4, WDR89, SOX4, CCDC18, TEK, DTX1, DUSP5, SPANXN1, FEM1C, IL17RD, CROCC, TFEC, RBM46, GABRR3, TMEM51, UXT, DRC7, AGPS, PPIAL4A,
PPIAL4C, OR4Q2, DIPK1B, KDM4F, LAMB3, XRCC1, SIPA1L2, MNDA, BDH1, CCDC54, USO1, MST1R, ZNF562, NRROS, PEX19, PIGX, DNAAF4, DISC1, MMP9, CRIPT, NEIL2, FBXO40, SLC7A9, OR5AN1, NPIPB3,
NPIPB4, SMIM36, LYAR, CCDC181, SPAG11B, HLA-DRB1, DSG4, CSRP1, IMPG2, RESF1, TRIM51, OSMR, NMNAT2, CCDC148, ZNF502, NELL2, TAB2, MIA, RIPK2, F2RL2, TTC29, IFRD1, PXMP2, TRAF1, SIRT4,
GNL3, OTUD5, UGT2B11, OR5AU1, DEFB116, SS18L2, NKTR, DUS2, SOCS5, TAF13, ITGA6, CENPQ, PLP1, FSD2, NDUFS4, MMUT, PLPPR2, ANO6, RNF207, KBTBD12, RAP1B, TMEM244, MEP1B, ARHGEF33, RPL4,
SCML4, DHRS9, CRYGA, GPD1L, PPT2, SLC35G3, SUOX, RNF32, PRKAA1, GIMAP1, GPR87, GIMAP1-GIMAP5, LDAF1, PCDHA11, BSPRY, OR1A1, CPA4, ARNT2, RNF148, PSEN2, ACTBL2, FASLG, XXYLT1, IRF2-DT, ZNF136,
ABHD2, CDC7, WDR36, UBN2, NIPAL1, MS4A10, BORA, ORAI1, UST, MZT1, RAB40AL, TXNL4A, LPO, LRRC63, SCARB2, ARHGAP4, HSPA9, HAO1, H3Y2, CFI, OR11H1, OR11H12, CCDC186, NDUFAB1, LARS1,
DDRGK1, P2RY12, NPBWR1, ZNF366, KRTAP4-5, GALR1, TGFBRAP1, SART1, DEGS2, OR7E24, TOMM20L, CORO7-PAM16, OR56A1, FUT4, OR11H4, PIWIL4, SPTLC3, ZBBX, EVC, ANKRD22, LDB2, OR2T35, SERPINB5, FAM168B, LYG2,
TMEM108, TIMM50, NAALAD2, GSTM1, OR7D4, KCNK16, CENPO, PTRHD1, TRAPPC1, KDM4D, CNTROB, CWC15, FBXW8, GSG1, CASP5, KPRP, MAPK6, TLR10, NCK2, SPPL2A, SPINK13, SCG2, GRAMD2B, DNAJC15, ERCC8,
WDR41, KLF8, DNA2, SLC8A1, NDUFAF2, STON1-GTF2A1L, GTF2H1, HCRT, CAMK1G, PARP16, HERPUD2, TCHP, KRTAP27-1, PYDC1, HPS5, KPNA2, DCAF8L2, LAMP5, FNDC3A, GIMAP2, SLC35A1, BLTP1, VPS13A, MUC19, PCDHB4,
MTUS2, KIR2DS4, DNASE1L3, TUBGCP3, RAB6D, ZNF782, OR4C15, ASB18, ANKS4B, MKRN3, EFCAB7, LRRFIP2, OSTF1, NMRK1, OCM2, GLRA2, NOL6, CD163, DNAJC5B, PCDHA7, GLYCTK, OR4F6, LMNTD1, KIAA0040, ARL2,
CDRT4, DEPTOR, SYNPR, BMERB1, PRKACB, FUZ, OR13A1, AFF1, GPR21, ACOX3, SPATA32, TMEM45A, CASR, CD1C, TAS1R1, RPL38, APLF, SLFNL1, CRTAP, RPS6KC1, PDPK1, TMEM182, FAM161A, SLC10A4, CCDC14,
SLC67A2, OR9A4, SSU72L3, SSU72L5, COMMD3, PYHIN1, KCNC2, ETV4, LRR1, TMEM135, POM121, RNLS, NIM1K, FLNB, ERC1, CLU, BBS10, PRKRIP1, FAM13B, MINDY3, YY1, CD300LG, IHO1, RASSF8, POC5,
ZNF560, AIG1, STATH, ODAD2, OR8U3, EIF5AL1, PMEPA1, TAS2R4, PCDHB12, RUBCN, GPR150, STIM2, FAM209A, LCE5A, MT1B, BCAS2, LPL, ADH6, CDK14, PRSS35, EBF1, AHSA1, PARP11, CLDN2, TIMM21,
USP53, DDIAS, PATE2, LYZ, KIFC1, TPCN2, EDA, CASP10, AASDH, KRTAP12-3, GUF1, MTR, CPA6, OR5H15, IFI44, SPAG5, GAN, TECPR1, XCL2, ZCCHC13, ASB11, RTL3, GPATCH11, RNF141, TIRAP,
ALG1L2, NBPF12, JAK2, METTL14, IFNA13, MAIP1, TRMO, CHST7, OR4D2, GLRB, HHIP, NBPF1, PM20D1, GLRA1, GNAZ, XDH, TRO, VCY1B, ANGPT2, BDP1, SERTM2, PPP1R3A, LUC7L2, TMEM14C, CDKN2C,
OR1S1, GLMP, TRIM54, HSPB3, ADGRF1, OR51B6, CDYL, OR5L1, OR9G9, HTATSF1, AREG, ITFG2, VN1R4, UNC5C, PCDHGB5, FUT8, PPP1R12B, OIT3, RUNDC3B, NCSTN, COPA, OR2T5, ZNG1F, COPS3, SCPEP1,
R3HCC1L, NUDT11, CHL1, PHB2, CCKAR, MELK, PSMD14, TRPC5OS, CDA, CTSA, TEX12, FBXO48, CYSLTR2, ATIC, UBE2W, TUBB8, CRISP1, ARFGAP2, ZNF492, BDKRB2, SLC22A9, PCDHB16, SERPINA2, SEMA6D, DOK1,
TPGS1, MAGEA2B, PLXDC1, CAPN12, SLC45A2, HNRNPA3, ERICH6B, MCTP2, NUDT15, SUCLA2, TRAK2, BPY2C, KIR3DL1, ROBO2, TNFAIP1, IFT20, SFTPA2, KRTAP19-6, HTR2A, KIF20B, FSD1, FASTKD4, TES, CARD16, TAS2R30,
ERI3, CREB3L4, CARMIL1, COL5A2, LELP1, FLRT3, RCE1, LYG1, AMELX, TMEM212, TIA1, GBP7, H2AJ, KRR1, CHML, TMEM71, DGCR6L, ATRIP, LRRC37A3, CAMSAP3, MTFR1, OMA1, LUZP2, TMC1, TNFAIP2,
CIITA, GOLGA8B, OLR1, RPS3, PCSK9, CAMK2B, ZWINT, GTPBP8, ZNF268, GJB1, ESS2, DIDO1, DOK2, GPR146, UBE2D1, UGT2B15, BHLHE22, KRTDAP, CCNT1, FGL2, MTUS1, GGPS1, EVC2, UBC, CCR5,
PRAMEF18, ZSCAN16, OR5H14, KRT222, TIPARP, OR4A16, THSD4, PGAP1, DMXL1, OR14J1, SLC17A3, CCL19, GPAT2, RNF138, SLC43A3, ARHGEF7, PWWP3A, MRFAP1L2, PTGES2, TRIM64B, ZNF23, IQCN, PAQR3, RFPL4A, RPS20,
KRTAP20-4, ZNF800, IFITM3, FGFBP1, KRTAP29-1, PCDH10, C5AR2, CEP44, BRINP2, ATXN7L1, PDE6H, COL4A2, MYCBP, MARCO, PRKG1, KLHL29, OR4C13, OXSM, SPINT2, PIP4P2, CAPZA3, AQP9, KRTAP21-2, MED31, ANGPTL3,
MAGEC3, RAC2, CA7, EXO5, USP17L10, ST20-MTHFS, CNOT10, PLCZ1, MINDY1, PRUNE1, EMB, CYP2D7, XPOT, SESN1, HAS3, UTS2, CEP57L1, LEAP2, SPEM1, NEK6, PDGFD, SPSB4, CCAR1, TXNDC12, KIF27,
OR4C12, GRB7, KCTD13, CA5B, RANBP17, TBC1D7, HBD, WIPF2, YJU2B, HIGD2A, RNASEH2B, KCTD11, ALS2, ZNF200, COX4I1, GJA1, POLR2K, OR52E2, IFNA14, TMOD1, IL10RB, PNRC1, ELP4, OR8B12, KRTAP19-5,
ABHD4, TBCC, RPS6KA6, BYSL, BNIP1, IMMP1L, LSM14A, OR2D2, COL3A1, TEDC2, STRC, HRCT1, DNAH17, ZNF396, GZF1, TOM1, DEFB109B, DAAM1, SLC6A13, SLC36A3, BDNF, CLCN5, UBE2U, ARAF, MYOM1,
CCDC86, ZDHHC5, ZNF589, SLC22A12, PCDHA3, OSTC, POU2AF2, ZNF473, TEX30, OR2B2, PTOV1, STING1, MRPL58, MMP25, LINC02560, PCDHGA2, STK32A, DYTN, CHRFAM7A, MID2, DPY19L3, DNAJC12, MAGEB5, H3-4, SPIN2A,
PCDHGA12, OR6C2, SLC9A9, JPH2, LNX2, NCAN, POU1F1, PI3, ZBTB3, IGSF11, RBBP9, TEX55, ZBTB35, IFT172, TMEM176B, ZNF333, FRG2B, ZNF154, FRG2, PAPOLG, TUBB, HSDL1, ZMYND15, EIF4E, PHYHD1,
PRR15, DPT, RTKN2, HIKESHI, SPMIP7, GJB5, LCE1B, ARMC8, HPGDS, NAPEPLD, GOLGA6D, GOLGA6B, STAC, RRP12, OR1A2, TRIM15, PGAM4, LHCGR, SCYGR3, ADAM10, STAG2, RPL37, H2BC21, KCNS2, KRT85,
ADAMDEC1, PLA2G4B, NFIL3, TTK, ZNF765, RASA2, OR2M4, CD200, LY96, CDH15, TMEM117, NAA50, OR9A2, DEFB113, ATP6V1A, PIN4, TBC1D19, OR51I2, SRPRB, SDC2, PXDNL, H2AC6, RRM2, CRISPLD1, MUSK,
CD5, GOLGA8S, GOLGA8F, ADRA2B, TBC1D13, SPACA3, HTR1A, PFKFB2, SH3BP5L, PCDHB11, SCG3, EIF3CL, LMOD3, ZCCHC9, ASIC2, F13B, SUPT20HL1, ZNF138, UQCRC2, CFAP20DC, SNTN, IP6K2, TTYH1, GPR31, GPR18,
RNF20, PGAP4, CRTAM, NAALADL2, ZBED2, VGLL1, OR52E8, SBK3, EEF2, IFT122, TBC1D8, CNOT11, CXCL11, SUMF2, OR52B2, RAB18, MAT1A, LIN7C, SKAP1, MMP10, FSBP, OR2M5, B3GNT2, SLC2A2, MYOZ1
